metanephric descending thin limb development
Sus scrofa, Gene Ontology annotations

The process whose specific outcome is the progression of the metanephric descending thin limb over time, from its formation to the mature structure. The metanephric descending thin limb is a part of the metanephric loop of Henle situated just after the proximal straight tubule (S3). It extends to the tip of the metanephric loop of Henle.

Identifier: GO:0072220
Parent terms: is a descending thin limb development; part of metanephric loop of Henle development
Aspect: biological process
Evidence codes: IEA electronic annotation

Genes annotated directly (1):
- AQP1 (aquaporin 1): involved in, IEA
